Organism: Homo sapiens
Source: Enrichr library Rummagene kinases
Set type: gene sets mined from supplementary tables of open-access papers
Resource: https://rummagene.com/

Genes (13):
- GPM6B (glycoprotein M6B)
- GPRC5C (G protein-coupled receptor class C group 5 member C)
- MX2 (MX dynamin like GTPase 2)
- BCL2L1 (BCL2 like 1)
- SMPDL3A (sphingomyelin phosphodiesterase acid like 3A)
- ZNF423 (zinc finger protein 423)
- ELMO1 (engulfment and cell motility 1)
- IGF2BP1 (insulin like growth factor 2 mRNA binding protein 1)
- MET (MET proto-oncogene, receptor tyrosine kinase)
- GNG11 (G protein subunit gamma 11)
- GABRA5 (gamma-aminobutyric acid type A receptor subunit alpha5)
- ANGPT4 (angiopoietin 4)
- MX1 (MX dynamin like GTPase 1)

Set: PMC6308911-mmc1.xlsx-ENCODE IR IGH NGH-Unnamed 48 INSR
Study: PMC6308911
